# antazoline

Organism: Homo sapiens
Source: DSigDB
Evidence: ChEMBL activity

Targets (1):
- CYP2D6 (cytochrome P450 family 2 subfamily D member 6 (gene/pseudogene)): AC50 2511.89 nM; Potency 2511.9 nM
